Transcription factor: ZBTB12 (zinc finger and BTB domain containing 12)
Species: Homo sapiens
Database: ChEA3 tissue library, hematopoietic
Content: genes co-expressed with the factor in samples of this tissue

Co-expressed genes (300):
FBXL19, GANAB, U2AF2, KHSRP, MAZ, ZNF768, PRPF19, TRIM28, PTBP1, PPP6R1, PRRC2A, MTA1, HNRNPUL2-BSCL2, NELFB, TRAF7, SENP3, HNRNPUL1, LMNB2, NOP9, EIF4G1, SCRIB, EEF2, SREBF2, PSMD3, AKT1,
ILF3, APH1A, TELO2, ATXN2L, PRR12, ARHGDIA, HNRNPL, LMNB1, EIF5A, SF3A2, MTA2, GNB1, NEURL4, HNRNPUL2, ERF, RAVER1, SCAF1, LRFN4, YWHAG, RALY, DAZAP1, SEC61A1, NACC1, CHTF8, WDR5,
ZNF598, BLTP2, SDF4, ACTN4, USP5, CLUH, BAG6, ANAPC2, CCDC106, BTBD2, HDGF, FASN, CALR, PKN1, SMG5, UBTF, CTC-281F24.5, KCNAB2, CCAR2, KLF16, ATAD3A, TTLL12, LRRC59, PIEZO1, CALM3,
TMEM102, HNRNPM, INPPL1, EIF4H, NRROS, DCAF15, EIF4A1, ZC3H7B, SSRP1, RPS2, RPS2P5, MLC1, LRP5, PPAN-P2RY11, CENPB, TBC1D9B, CHERP, ATP1A1, HNRNPK, ATP2A2, CNOT3, SNRNP70, SPN, TNRC18, DGKZ,
SPINDOC, ARHGEF2, CAPN15, CSNK1G2, DYNLL2, SRRT, INTS1, HMGA1, HNRNPA0, SND1, POLD1, PBX2, RPL6, FUS, KDM5C, ESYT1, DDX54, UBA1, YBX1, NUP210, CLCN7, ZDHHC8, SURF4, SYMPK, SMARCB1,
FKBP4, SLC52A2, CLPTM1, YKT6, RCC2, CPSF1, PCYT2, VARS1, HYOU1, SLC4A2, ATXN7L3, INO80E, CLSTN1, CEP131, SART1, TUBB, PFKL, ACIN1, SF3A1, ZNF512B, NDOR1, ZNF777, CIC, FADS2, GSK3A,
DPP7, LSM14B, CFL1, RPL7A, RBM42, C1QBP, BOP1, IPO7, IDH2, PLXND1, AP1S1, MGAT4B, ZNF865, TSC22D4, POLR2A, USP19, HIRA, AC005943.2, DNM2, SRSF1, MSN, UPF1, MBOAT7, ATP13A1, ZNF664,
SBF1, MTSS2, CARM1, RAC3, ABHD16B, SLC39A7, SRRM2, RAI1, DGCR2, P4HB, IRAK1, PCBP1, CHD3, NOP53, NSMF, TLE5, GRK2, WDR82, ANKRD63, UNC13D, AP3D1, NUMA1, ATN1, EIF3B, UBE2M,
MCM2, PDIA3, SSBP4, PCNX3, MOGS, ZNF219, RPL11, SH3BP5L, RPS24, PKM, RAB35, PPP1R9B, HNRNPA2B1, SLC38A10, TMEM250, TMEM259, LSS, GJD3, H2AX, AK2, TYMS, FAM78A, HNRNPAB, HSF1, GTF2H4,
CAPN1, NFE2L1, NPM3, ACTG1, RAB40C, TAF15, LAMP1, TOMM40, KHDRBS1, HNRNPA3, MLLT1, ESRRA, CPSF7, RPL22, STIP1, ELK1, SMARCD1, NUCLEOLIN, IMPDH1, CSK, DHCR24, TAOK2, ISY1-RAB43, HDAC10, CHPF2,
TOMM20, VAT1, RP11-343C2.11, SLC7A1, TACC3, FUT7, VCP, NOMO1, RP11-958N24.1, TLN1, FAM168B, PFN1, DDB1, KIFC1, ST3GAL4, RPL10A, LPCAT1, TMEM129, GRAMD4, RAB5C, CTB-50L17.10, PCSK4, WDTC1, RPL23AP42, ELAVL1,
SMARCA4, FSCN1, SCD, USP20, NCOR2, PHRF1, TPT1, RANGAP1, MRPL12, SYNGAP1, MYH9, NCLN, HCFC1, DLST, AP1B1, GNB2, SF1, P2RY8, RPS8, GLYR1, CICP14, FBL, SMARCD2, DHCR7, DVL1
